manganese ion export across plasma membrane
Macaca mulatta, Gene Ontology annotations

The directed movement of manganese ions from inside of a cell, across the plasma membrane and into the extracellular region.

Identifier: GO:0140048
Synonyms: manganese ion export from cell
Parent terms: is a manganese ion transmembrane transport; is a export across plasma membrane
Aspect: biological process
Evidence codes: IEA electronic annotation

Genes annotated directly (1):
- SLC30A10 (solute carrier family 30 member 10): involved in, IEA
